Organism: Homo sapiens
Source: ChEA3 tissue library, hematopoietic
Content: genes co-expressed with the factor in samples of this tissue

Co-expressed genes (300):
OR5M1, RP11-23J18.1, OR6L1P, HNRNPFP1, EIF2B1, TCF4, IRF7, SURF1, ZNF513, PARVG, PPP4C, SEL1L3, IGKJ5, PLD4, RPL35AP4, RNASE6, IGKJ4, RPL9P33, RP11-203M5.6, PLAC8, SAMHD1, UNC93B1, RPS6KA4, NECTIN2, RUNX2,
LILRB4, CYTH4, ARHGAP45, CTD-2345M20.2, RAB11FIP1, DEDD2, EEPD1, OR5B15P, DYM, CLNK, SMPD3, PACSIN1, CTSO, SLC2A4RG, RDH13, SFT2D2, MEF2D, GGA2, ATP10A, WI2-89927D4.1, MPEG1, CH17-13I23.1, RP11-416L21.2, PRAG1, KATNBL1P1,
CARD11, CH17-262O2.2, NAPSB, CCDC50, SLC38A12, HDAC9, TLDC2, TNNI2, DTX2P1, CAPG, LILRA4, VAV2, SPIB, SCARA5, TIFAB, RPL39L, RPL35AP, ITGAL, WDFY4, RGS1, KIAA0930, RP11-330H6.5, RPL35AP32, PLXNA4, TEP1,
KIFC2, IL10RA, POLD2P1, BTLA, ST14, MAPKAPK2, TLR9, SHD, SOWAHD, DBNL, C12orf75, CNPY3, BMF, RUBCNL, KCNC3, OPN3, AC008810.1, AL135745.1, RNASET2, ARL2BPP4, RPS26P35, JCHAIN, ARL4C, RAPGEF1, ERP29,
FLNB, SETD7, HORMAD1, EDDM3CP, HLA-B, RP4-631H13.4, SLC15A4, CLN8, ADAM19, MRGPRX1, CSK, RP1-136J15.1, STMN1P1, AC064836.3, PCED1B, USP16, HMGB1P21, PPP6R2, PREX1, BCL2, LSP1, RP11-397A15.4, GPR132, TRDJ3, SEPTIN9,
AFF3, CTSZ, RP11-405F3.2, AP001258.5, LIME1, SH3KBP1, WARS1P1, SLC50A1, LAMP5, CLASRP, CYTH1, IGKJ1, MUPP, UNC119, CXCR4, SERPINB8, MBD2, HLA-DPA1, LY86, TRIM49D2, RP11-761B3.1, UGCG, RP11-345J4.6, RP11-655B23.1, SLC12A9,
ARHGAP27, CFAP410, MFSD12, RP11-206L10.8, ITM2C, STX7, SLC35F3, HLA-DMB, LFNG, PARP10, CUX2, CYBA, CCR2, HIP1, MS4A6A, DBI, DTX4, ARHGEF1, LOC100421166, DYNLT3P2, NUP210, RPS27P16, RASD1, HMGA1P8, CCDC69,
AC016734.2, TYK2, KMT2B, CRYBG1, FMNL3, FLT3, BLK, CDKN1B, AHNAK, RELT, TBC1D10B, PROC, FCER2, PIK3R5, FCMR, SLC4A3, ZMIZ2, IL3RA, PLP2, PWWP2AP1, CACNA2D4, OXNAD1, PPP1R9B, FCRLA, COL8A2,
CORO1A, FRAT1, DYNLT1, NGFR, IL17RA, MAN2B1, NADK, TMEM259, STAT6, PIK3CD, FAM107B, MAPK8IP3, RP5-1142J19.2, IL6R, ARHGAP4, LSM1P1, VDAC1P5, ARMH1, AP002381.2, ARPC5L, SYMPK, LYZ, GMIP, SIRPB3P, GRN,
IZUMO4, BRI3BP, STAC3, HLA-DRB1, RP11-615J4.4, DOCK10, MEF2A, LGALS1, ADGRA2, ABR, KLF16, KCNAB1, PRMT2IP, CBX4, ABHD17A, MTATP6P15, ARHGEF10L, CST3, TTC7A, REPIN1, NCKAP1L, MARK2P8, TUBGCP6, RHOBTB2, PLXNB2,
HCST, RGS19, RP11-767N6.2, PTGER4, LTK, ATP13A1, CD4, DLGAP4, FGD2, PRLR, TRDV3, IQGAP1, KCTD5, CD74, NBPF6, RPL35AP35, CACNA2D3, GPR183, RAP1GAP2, PPP1R27, LRRFIP1P1, SNRNP70, CD300LB, ITGB2, MS4A6E,
LTB4R2, TRPM2, FZD2, USF2, MICAL1, SFMBT2, DUSP5, TBC1D9, LENG8, SEPHS2, ZDHHC21, CRIP1, RP13-128O4.3, RASSF4, RNH1, GAA, FOXN2, TEPSIN, FAM81A, GRK2, CIITA, ZFP36, CHD3, DTX2, TMSB10

Transcription factor: IRF8 (interferon regulatory factor 8)
